WWC2
Homo sapiens, miEAA, miRTarBase mature

microRNAs (39):
- hsa-miR-150-5p
- hsa-miR-192-5p
- hsa-miR-204-5p
- hsa-miR-208a-3p
- hsa-miR-208b-3p
- hsa-miR-21-5p
- hsa-miR-211-5p
- hsa-miR-215-5p
- hsa-miR-3121-5p
- hsa-miR-3152-5p
- hsa-miR-3617-5p
- hsa-miR-3658
- hsa-miR-375-3p
- hsa-miR-3936
- hsa-miR-3944-5p
- hsa-miR-4691-3p
- hsa-miR-4699-3p
- hsa-miR-4774-3p
- hsa-miR-499a-5p
- hsa-miR-5004-3p
- hsa-miR-5584-3p
- hsa-miR-561-5p
- hsa-miR-596
- hsa-miR-615-5p
- hsa-miR-623
- hsa-miR-641
- hsa-miR-6512-3p
- hsa-miR-664b-3p
- hsa-miR-6720-5p
- hsa-miR-6778-3p
- hsa-miR-6791-3p
- hsa-miR-6829-3p
- hsa-miR-6832-3p
- hsa-miR-6836-3p
- hsa-miR-6849-3p
- hsa-miR-7156-3p
- hsa-miR-766-3p
- hsa-miR-7850-5p
- hsa-miR-8485
